Organism: Drosophila melanogaster
Source: Alliance of Genome Resources curated wild-type expression

Genes expressed here (20):
- Fas3 (Fasciclin 3): (third instar larval stage, in situ reporter) PMID:25501037; (third instar larval stage, immunohistochemistry) PMID:15525663
- ato (atonal): (larval stage, transcript expression) PMID:8324823; (third instar larval stage, immunohistochemistry) PMID:25501037; 4 more
- ase (asense): (third instar larval stage, immunohistochemistry) PMID:25501037
- bi (bifid): (prepupal stage, RNA in situ) PMID:8325232; (third instar larval stage, in situ reporter) PMID:25501037
- Apc2 (Adenomatous polyposis coli 2): (third instar larval stage, immunohistochemistry) PMID:10491393
- robo3 (roundabout 3): (wandering third instar larval stage, immunohistochemistry) PMID:15525663
- dpp (decapentaplegic): (third instar larval stage, in situ reporter) PMID:25501037
- shg (shotgun): (third instar larval stage, immunohistochemistry) PMID:25501037
- esg (escargot): (third instar larval stage, in situ reporter) PMID:25501037; (first instar larval stage, in situ reporter) PMID:25501037
- dpn (deadpan): (third instar larval stage, immunohistochemistry) PMID:25501037
- l(1)sc (lethal of scute): (third instar larval stage, immunohistochemistry) PMID:25501037
- dlg1 (discs large 1): (wandering third instar larval stage, immunohistochemistry) PMID:12354297
- acj6 (abnormal chemosensory jump 6): (third instar larval stage, in situ reporter) PMID:25501037
- clu (clueless): (third instar larval stage, immunohistochemistry) PMID:23342118
- mars (mars): (third instar larval stage, RNA in situ) PMID:15261830
- tll (tailless): (third instar larval stage, immunohistochemistry) PMID:25501037
- D (Dichaete): (third instar larval stage, immunohistochemistry) PMID:25501037
- robo1 (roundabout 1): (wandering third instar larval stage, immunohistochemistry) PMID:15525663
- brk (brinker): (third instar larval stage, in situ reporter) PMID:25501037
- robo2 (roundabout 2): (wandering third instar larval stage, immunohistochemistry) PMID:15525663

Structure: inner optic anlage lateral proliferation zone
Lateral zone of proliferating neuroblasts of the inner optic anlage (Hofbauer and Campos-Ortega, 1990). Neuroblasts segregate from the epithelium of the anlage from the beginning of the third larval instar, and are displaced distally towards the point of entry of the Bolwig nerve, later becoming separated into groups by newly formed fiber bundles (Hofbauer and Campos-Ortega, 1990). The medial part of the inner optic anlage contributes neuroblasts to this zone, itself remaining epithelial (Ngo et al., 2017). This proliferation zone produces two main populations of cells, a posterior group that moves into the concavity of the zone and a group that moves laterally (Hofbauer and Campos-Ortega, 1990; Ngo et al., 2017).
Identifier: FBbt:00001954
Synonyms: lpi
Parent terms: is a anlage; part of larval inner optic anlage
